Organism: Caenorhabditis elegans
Source: Gene Ontology annotations
Aspect: biological process
Evidence codes: IEA electronic annotation

Genes annotated directly (2):
- acer-1 (Acetyl-CoA hydrolase): involved in, IEA
- ZK1320.9 (Acetyl-CoA hydrolase): involved in, IEA

GO term: acetate metabolic process
The chemical reactions and pathways involving acetate, the anion of acetic acid.
Identifier: GO:0006083
Synonyms: acetate metabolism
Parent terms: is a monocarboxylic acid metabolic process
